Organism: Rattus norvegicus
Source: Rat Genome Database disease ontology annotations
Evidence codes: ISO sequence orthology

Genes annotated directly (26):
- Bicc1 (BicC family RNA binding protein 1): ISO from ClinVar PMID:25741868
- Bltp1 (bridge-like lipid transfer protein family member 1): ISO from ClinVar PMID:25741868
- Bmp7 (bone morphogenetic protein 7): ISO from ClinVar PMID:27657687
- Cftr (CF transmembrane conductance regulator): ISO from CTD PMID:11119745
- Ddx3x (DEAD-box helicase 3, X-linked): ISO from ClinVar PMID:22722829
- Dhcr7 (7-dehydrocholesterol reductase): ISO from ClinVar PMID:11241839
- Ep300 (EP300 lysine acetyltransferase): ISO from ClinVar PMID:25741868
- Fli1 (Fli-1 proto-oncogene, ETS transcription factor): ISO from ClinVar PMID:25741868
- Fras1 (Fraser extracellular matrix complex subunit 1): ISO from ClinVar PMID:25741868
- Frem1 (Fras1 related extracellular matrix 1): ISO from CTD PMID:23221805
- Gba1 (glucosylceramidase beta 1): ISO from ClinVar PMID:10079102
- Greb1l (GREB1 like retinoic acid receptor coactivator): ISO from ClinVar PMID:25741868
- Ift25 (intraflagellar transport 25): ISO from ClinVar
- Itga8 (integrin subunit alpha 8): ISO from CTD; ISO from ClinVar PMID:25741868
- Mefv (MEFV innate immunity regulator, pyrin): ISO from ClinVar PMID:10090880
- mt-Atp6 (ATP synthase 6, mitochondrial): ISO from ClinVar PMID:16217706
- Npnt (nephronectin): ISO from ClinVar PMID:25741868
- Pan2 (poly(A) specific ribonuclease subunit PAN2): ISO from ClinVar
- Puf60 (poly-U binding splicing factor 60): ISO from ClinVar PMID:18059478
- Pycr1 (pyrroline-5-carboxylate reductase 1): ISO from ClinVar PMID:19648921
- Ret (ret proto-oncogene): ISO from ClinVar PMID:10646792; ISO from CTD PMID:18252215
- Sall1 (spalt-like transcription factor 1): ISO PMID:11688560
- Sin3a (SIN3 transcription regulator family member A): ISO from ClinVar
- Tmco1 (transmembrane and coiled-coil domains 1): ISO from ClinVar PMID:25741868
- Upk3a (uroplakin 3A): ISO from ClinVar PMID:25741868
- Wbp11 (WW domain binding protein 11): ISO from ClinVar PMID:25741868

Further genes annotated to more specific terms (3):
- Gfra1 (GDNF family receptor alpha 1)
- Fgf20 (fibroblast growth factor 20)
- Ctu2 (cytosolic thiouridylase subunit 2)

Disease: renal agenesis
A renal disease that is characterized by the failure of one or both kidneys to develop.
Identifier: DOID:14766
Synonyms: bilateral renal agenesis; hereditary renal agenesis; Hereditary Renal Aplasia; hereditary urogenital adysplasia; HRA; RENAL ADYSPLASIA
Parent terms: is a kidney disease; is a Urogenital Abnormalities
Child terms with annotated genes: bilateral renal aplasia (1); Renal Hypodysplasia/Aplasia 1 (4); Renal Hypodysplasia/Aplasia 4 (1); Renal Hypodysplasia/Aplasia 2 (1); Renal Hypodysplasia/Aplasia 3 (1); Microcephaly, Facial Dysmorphism, Renal Agenesis, and Ambiguous Genitalia Syndrome (1)
